hsa-miR-320a
Homo sapiens, Harmonizome dataset TargetScan Predicted Nonconserved microRNA Targets

microRNA 320a. microRNAs (miRNAs) are short (20-24 nt) non-coding RNAs that are involved in post-transcriptional regulation of gene expression in multicellular organisms by affecting both the stability and translation of mRNAs. miRNAs are transcribed by RNA polymerase II as part of capped and polyadenylated primary transcripts (pri-miRNAs) that can be either protein-coding or non-coding. The primary transcript is cleaved by the Drosha ribonuclease III enzyme to produce an approximately 70-nt stem-loop precursor miRNA (pre-miRNA), which is further cleaved by the cytoplasmic Dicer ribonuclease to generate the mature miRNA and antisense miRNA star (miRNA*) products. The mature miRNA is incorporated into a RNA-induced silencing complex (RISC), which recognizes target mRNAs through imperfect base pairing with the miRNA and most commonly results in translational inhibition or destabilization of the target mRNA. The RefSeq represents the predicted microRNA stem-loop. [provided by RefSeq, Sep 2009] (NCBI Entrez Gene Database, 407037)

Link: http://www.targetscan.org/cgi-bin/targetscan/vert_70/targetscan.cgi?mirg=hsa-miR-320a
Set type: microRNA
Association: target gene-microRNA associations predicted using nonconserved miRNA seed sequences
Measurement: association by computational motif search

Genes (535):
MED7, MFSD8, MTRF1, DDX54, HHLA2, KRTAP4-1, ALOX12, DNER, CUTC, SARNP, DMXL1, MAPDA, SHCBP1, GSKIP, PHTF2, PCGF1, VEPH1, DSCC1, FADD, SMIM19, C6orf118, FAAP24, BNIP3, SERF1B, ZNF677,
NAA15, SMNDC1, TRIM24, PANX1, ZNF214, CPED1, MTRR, ASAH2, SERF1A, UPK1B, BAZ1A, ASAH2B, GCG, ZMYND11, ETFA, SIRT4, ALG13, LRRC66, PPIL6, TMEM128, PSMA5, ZCCHC12, PUS7, CDCA3, RASGRP1,
PDLIM5, NFATC3, ARHGAP5, MC2R, SLCO3A1, POLR1C, MLF1, RAD51AP1, CREBZF, MRPL22, EPPIN, CARINH, VEZT, GET4, OGN, FBXO3, PDPR, MRAP2, HADH, YWHAH, FAM89A, BHLHE41, MBIP, FGB, HLA-DOA,
SOAT1, SNRPD3, GNA13, ZNF705D, RTP1, LOC391003, SPATA31D4, DPY30, ZWILCH, SPATA31D3, TSLIG1, PPM1A, PHOSPHO1, LOC81691, MAGI3, ZNF813, BLOC1S5, FRRS1L, ATP11A, PRAMEF19, ZNF705A, KLF5, STK26, HOXA5, LEPR,
CCDC17, MCOLN2, DRC11, BKGD, DBR1, RBM7, IL1RAP, KIN, PPHLN1, INSM2, ZNF670, RPGR, TMEM98, EDEM1, IFIT2, FMN1, PLPPR1, SLC46A2, TXNIP, ANGEL1, SP100, ZNF780A, RFESD, TIGAR, LPL,
XRCC4, NAT1, SYT1, NIP7, BBS5, EYA1, MPPED2, TMEM230, WDR19, RNF138, MARK1, MRPL35, GJB4, NOD2, PICALM, GLIPR2, FGL1, DYNC2H1, SEMA3A, ZBTB21, IL12B, UTY, QKI, BNC1, WNT10B,
C1QTNF9, CLPX, LOC100506688, CDIN1, SYTL4, AGBL4, DIP2C, FBXO45, KBTBD3, LOC100132146, LAMP2, TRPC5, SNX4, HNRNPF, RBP7, CYP1A2, MORC3, NCBP1, ZNF449, TPH1, KLHL14, GPRASP1, ARHGAP28, MTMR6, MT2A,
JMJD4, GOPC, OLFM3, SLC9A2, IDI2, TPM1, MANBA, USP25, EPB41L4B, DDX42, CEP120, MSL1, TASOR2, GABRA5, OTUD6B, COX11, GPD2, SDHA, EIF3J, MUC2, TCAIM, JAK2, CLK1, AEN, EMB,
MCMDC2, TVP23A, EOGT, XBP1, HLTF, DIPK1B, SMAD9, RGS10, PPM1B, MRPS18B, TRIM52, SERINC3, ZNF22, WDR47, LYSMD4, PUSL1, STAT4, SKA1, CDK5RAP1, ZMYM5, ASB5, TDG, NIN, EIF2D, ITGA4,
SUB1, SLC16A14, SEPSECS, CCPG1, UTP14C, PROSER2, OAZ2, RDH12, C15orf61, IFNW1, ZNF267, TTPA, TMEM217, METAP2, GOLM1, CANT1, CDCA7, ZNF223, RASSF10, ZFP90, COL24A1, TLCD5, ATG2B, PRSS16, EPCIP,
TEX56P, POLR1B, SOWAHA, PNN, SYN3, ATP2C1, VCF2, PEX12, LRATD2, CGA, MTFMT, ZRANB2, MAST4, SPIN4, MAGEB1, C5orf15, LTB4R, MPZL2, TMEM100, AZIN1, FBXL14, GLRX, ST7, RAD51, BPNT1,
IL31RA, SPRYD4, KMT2E, SPATA18, CEP85, PRR34, NR2C2, EXO1, SYNE1, PFKM, CREG1, TMED6, DNAI7, LAIR1, PPP1R9A, LAPTM4A, CENPN, VHL, MYOF, KRI1, VXN, TAF7, TTC14, RBM45, STIL,
ENAH, YOD1, MIB1, NDUFS1, FBXW11, BAALC, CYTIP, BNIP5, ELOC, KITLG, RHOBTB1, RRN3, SLC39A8, TPR, SLC5A3, GCM2, MXD1, LARS1, HDAC9, SREK1, ADH5, TRMT10A, MAPT, MBOAT1, SLC17A6,
RNPC3, ADGRV1, IRAK3, CASP3, DNAJC15, DCK, RNASET2, DTX3L, CBX3, CX3CR1, TATDN2, NR3C2, SORCS2, APTX, KIF14, GCNT4, SLC2A12, HLA-DPA1, PDIK1L, CDKL3, COQ5, STRIP2, IL5RA, SNTB1, SMLR1,
MRO, MTPAP, CFAP97, ZNF367, B4GALT4, SLC10A7, PCNP, DISC1, SLC22A12, INA, ATP5PB, SYNCRIP, TMEM144, DMAC2, KANK1, RBM41, ZNF671, GPR174, LRIT1, ZNF425, ORC5, SEPTIN2, ARL2BP, CLEC12B, ELAC1,
UTP23, HOXD1, RNF141, PXK, PLS1, DAG1, ZNF343, PABIR3, RIMKLB, GPCPD1, PPP2R3A, CCDC149, NCOR1, DYNC1I2, ABCF1, LINC02874, PNRC2, TNFRSF9, CDV3, YPEL2, VSIG4, BCL2L11, RBMS2, PLEKHG7, TMEM39A,
KCNV1, GLUD1, RASGRF1, RBM25, FCRL4, UTP6, ACBD3, LDHAL6A, RPS6KC1, NBPF4, VSIG10, CMTM3, TMEM255A, MAP1LC3B2, CREB3L2, PACRG, TMEM33, ELAPOR2, BHMT, MLIP, IGSF1, WDR62, GRTP1, TOMM34, ICE1,
TC2N, TNFRSF17, TMSB15A, ATP13A3, ST8SIA4, ARHGEF26, VIPR1, JAM3, WARS1, DBF4, LRPPRC, RIOK3, PPP1R12B, C12orf76, PRTFDC1, ZNF281, RO60, OAS2, LIX1L, MRTO4, NT5C2, HASPIN, SPINK5, PHB1, PARD3,
LAMC1, ZNF345, CISD2, RAPH1, CDS2, PDE6A, MITF, BTBD1, FYTTD1, XAGE3, ZNF146, SRPRA, MTNAP1, ZNF107, ZNF280B, HHIPL1, SEC22C, TAF5, C1RL, ASPH, IRF2BP2, WLS, RIPPLY3, HECTD2, VPS8,
STAT3, RBMXL1, TMPO, TPM3, PATE3, ANOS1, FJX1, XRCC5, VIRMA, DUSP4, NCBP3, TMEM123, GATA2, CHEK1, SLC30A7, SLC15A5, ADSS2, CD74, FLJ44635, FBXW8, PRSS35, LDB2, NAA80, PDE4DIP, TRIM42,
NRP1, AGGF1, JMY, CAMK2D, KICS2, DIPK1A, CD274, PRKCG, ARHGAP22, ATP9A, TMCO1, PTGFRN, ALDH6A1, IPO7, AK2, SMARCA5, HKDC1, TOX, CCDC25, CMTR2, TPCN2, AIMP1, ZNF33A, DCTN5, OCEL1,
NCAPD3, CHRNA3, NFATC2IP, IRX2, SDR9C7, PGGHG, MEGF9, NELL2, ITPRID1, SCLY
